Organism: Xenopus laevis
Source: Gene Ontology annotations
Aspect: biological process
Evidence codes: EXP inferred from experiment; IDA direct assay; IEA electronic annotation; IMP mutant phenotype; ISS sequence or structural similarity

Genes annotated directly (4):
- ncbp2.L (nuclear cap binding protein subunit 2 L homeolog): acts upstream of or within, IDA PMID:7651522
- pqbp1.L (polyglutamine binding protein 1 L homeolog): acts upstream of or within, EXP (has input fgfr2.L) PMID:25209246; IMP (has input fgfr2.L) PMID:25209246 | involved in, EXP (has input fgfr2.L) PMID:25209246; IMP (has input fgfr2.L) PMID:25209246
- prmt1.L (protein arginine methyltransferase 1 L homeolog): acts upstream of or within, ISS
- prmt1.S (protein arginine methyltransferase 1 S homeolog): acts upstream of or within, ISS

Genes annotated directly: acts upstream of or within, IEA (17):
- magoh.S (mago homolog, exon junction complex subunit S homeolog)
- prpf18.L (pre-mRNA processing factor 18 L homeolog)
- srsf1.L
- syf2.S
- snrnp27.S (small nuclear ribonucleoprotein, U4/U6.U5 27kDa subunit S homeolog)
- u2af2.L (U2 small nuclear RNA auxiliary factor 2 L homeolog)
- srsf11.L
- rnpc3.L (RNA binding region (RNP1, RRM) containing 3 L homeolog)
- magoh.L (mago homolog, exon junction complex subunit L homeolog)
- u2af2.S (U2 small nuclear RNA auxiliary factor 2 S homeolog)
- tardbp.L (TAR DNA binding protein L homeolog)
- tardbp.S (TAR DNA binding protein S homeolog)
- srsf10.L
- rp9.L (retinitis pigmentosa 9 (autosomal dominant) L homeolog)
- snrpd2.L (small nuclear ribonucleoprotein D2 polypeptide L homeolog)
- scnm1.L (sodium channel modifier 1 L homeolog)
- srsf10.S

Further genes annotated to more specific terms (150):
zcrb1.L, prpf38b.S, sf3b4.S, hnrnpc.L, rbm8a.L, gemin8.L, cdc40.S, yju2.L, gemin2.S, qki.S, strap.L, txnl4a.S, zrsr2.L, lsm7.S, gemin6.L, ddx41.L, gpkow.S, cwc15.S, smu1.L, snu13.S, aqr.L, prmt7.L, rbm8a.S, khdc4.L, luc7l3.L,
paxbp1.L, snrpg.S, ddx42.L, cwc22.S, gemin8.S, clns1a.L, lsm8.L, sf3b5.S, dhx38.S, u2af1.L, lsm3.L, gemin6.S, qki.L, tsen34.L, sf3a1.L, rbm17.L, sf3a3.S, clns1a.S, isy1.L, dbr1.L, prp4k.S, tsen15.S, zmat2.S, rbmx2.L, prpf40b.S,
snrpa1.S, prpf31.L, plrg1.L, ddx1.L, snrnp40.S, tfip11.L, casc3.L, cwc15.L, wbp4.S, gcfc2.S, nhp2.S, usp39.S, prpf6.S, snrpf.S, snrnp40.L, mettl14.L, snrpc.S, prpf19.L, ddx23.S, dbr1.S, sf3b1.L, dhx16.S, ilf3.S, clp1.L, dhx9.L,
sde2.S, cdc5l.S, sf1.S, rtcb.L, snw1.S, lsm6.L, ppie.L, phf5a.S, snu13.L, sf3b1.S, rsrc1.S, u2af1.S, snrnp70.L, snrpg.L, rsrc1.L, lsm4.S, prpf3.S, snrnp200.S, smu1.S, rbm5.L, rbm22.S, sf3a1.S, luc7l.S, prp4k.L, snrpa1.L,
sf3b4.L, prpf6.L, cdc40.L, lsm4.L, sf3b6.L, nhp2.L, snrnp25.S, tsen2.L, cdc5l.L, prpf40b.L, prpf40a.L, ddx23.L, zmat2.L, ddx46.L, gemin4.L, lsm3.S, yju2b.L, snrpd3.L, paxbp1.S, crnkl1.S, lsm2.L, wbp4.L, xab2.L, slu7.L, plrg1.S,
rbm5.S, snrpe.S, snrpe.L, snrpd3.S, sart1.S, dhx38.L, luc7l3.S, txnl4b.S, prpf38b.L, luc7l.L, prpf31.S, htatsf1.S, usp39.L, ilf3.L, prpf38a.S, rtraf.L, prpf8.S, luc7l2.S, snrpd1.S, sf3b6.S, rtcb.S, lsm8.S, prpf40a.S, snw1.L, cfap410.S

GO term: RNA splicing
The process of removing sections of the primary RNA transcript to remove sequences not present in the mature form of the RNA and joining the remaining sections to form the mature form of the RNA.
Identifier: GO:0008380
Parent terms: is a RNA processing
Child terms with annotated genes: RNA splicing, via transesterification reactions (147); RNA splicing, via endonucleolytic cleavage and ligation (8)
